GO term: cellular response to ionizing radiation
Species: Drosophila melanogaster
Database: Gene Ontology annotations
Description: Any process that results in a change in state or activity of a cell (in terms of movement, secretion, enzyme production, gene expression, etc.) as a result of a ionizing radiation stimulus. Ionizing radiation is radiation with sufficient energy to remove electrons from atoms and may arise from spontaneous decay of unstable isotopes, resulting in alpha and beta particles and gamma rays. Ionizing radiation also includes X-rays.
Identifier: GO:0071479
Synonyms: cellular response to ionising radiation; cellular response to ionizing radiation stimulus
Parent terms: is a response to ionizing radiation; is a cellular response to radiation
Child terms with annotated genes: cellular response to gamma radiation (13); cellular response to X-ray (4)
Aspect: biological process
Evidence codes: IDA direct assay

Genes annotated directly (2):
- skl (sickle): involved in, IDA PMID:11818065
- rpr (reaper): involved in, IDA PMID:11818065

Further genes annotated to more specific terms (15):
- Chrac-14 (Chromatin accessibility complex 14kD protein)
- Dsor1 (Downstream of raf1)
- E2f1 (E2F transcription factor 1)
- fbl (fumble)
- hid (head involution defective)
- Ilp8 (Insulin-like peptide 8)
- Ku80 (Ku80)
- lok (loki)
- mir-11 (mir-11 stem loop)
- mir-ban (bantam)
- p53 (p53)
- Stat92E (Signal-transducer and activator of transcription protein at 92E)
- Tctp (Translationally controlled tumor protein)
- tefu (telomere fusion)
- Utx (Utx histone demethylase)
